Disease: skeletal dysplasia, mild, with joint laxity and advanced bone age
Species: Homo sapiens
Database: GenCC gene-disease validity submissions
Identifier: MONDO:0030029

Genes (1):
- CSGALNACT1 (chondroitin sulfate N-acetylgalactosaminyltransferase 1): moderate (autosomal recessive, Ambry Genetics); moderate (autosomal recessive, ClinGen) PMID:20812917 PMID:27599773; strong (autosomal recessive, Labcorp Genetics (formerly Invitae)) PMID:21148564 PMID:21160489
